Organism: Homo sapiens
Source: Enrichr library GO Biological Process 2026
Set type: genes annotated to a Gene Ontology biological process
Resource: http://www.geneontology.org/

Genes (9):
SGK1, STK39, MAGED2, CLCNKB, WNK3, KLHL3, WNK4, OXSR1, SLC12A3

Set: Renal Sodium Ion Absorption (GO:0070294)
